# positive regulation of renal albumin absorption

Organism: Homo sapiens
Source: Gene Ontology annotations
Aspect: biological process
Evidence codes: IDA direct assay; IEA electronic annotation

Any process that activates or increases the frequency, rate or extent of renal albumin absorption.

Genes annotated directly (1):
- ADIPOQ (adiponectin, C1Q and collagen domain containing): involved in, IDA PMID:18431508; IEA

Identifier: GO:2000534
Parent terms: is a positive regulation of multicellular organismal process; is a regulation of renal albumin absorption
Regulates: positively regulates renal albumin absorption
